platelet storage pool deficiency
Rattus norvegicus, Rat Genome Database disease ontology annotations

Disorder characterized by a decrease or lack of platelet dense bodies in which the releasable pool of adenine nucleotides and 5HT are normally stored.

Identifier: DOID:2223
Synonyms: Acquired Storage Pool Disease; dense body defect; Familial Platelet Storage Pool Disease; platelet dense granule deficiency; Platelet granule deficiency disorder; platelet storage pool defect
Parent terms: is a blood platelet disease
Child terms with annotated genes: Hermansky-Pudlak syndrome (22)
Evidence codes: ISO sequence orthology; ISS sequence or structural similarity

Genes annotated directly (3):
- Gfi1b (growth factor independent 1B transcriptional repressor): ISO from ClinVar PMID:25741868
- Hps6 (HPS6, biogenesis of lysosomal organelles complex 2 subunit 3): ISO from ClinVar PMID:19843503
- Runx1 (RUNX family transcription factor 1): ISO from ClinVar PMID:25741868

Genes annotated directly: ISS from MouseDO (14):
- Bloc1s6 (biogenesis of lysosomal organelles complex 1 subunit 6)
- Slc7a11 (solute carrier family 7 member 11)
- Dock7 (dedicator of cytokinesis 7)
- Lyst (lysosomal trafficking regulator)
- Hps4 (HPS4, biogenesis of lysosomal organelles complex 3 subunit 2)
- Hps3 (HPS3, biogenesis of lysosomal organelles complex 2 subunit 1)
- Dtnbp1 (dystrobrevin binding protein 1)
- Bloc1s5 (biogenesis of lysosomal organelles complex 1 subunit 5)
- Hps5 (HPS5, biogenesis of lysosomal organelles complex 2 subunit 2)
- Ap3b1 (adaptor related protein complex 3 subunit beta 1)
- Ap3d1 (adaptor related protein complex 3 subunit delta 1)
- Hps1 (HPS1, biogenesis of lysosomal organelles complex 3 subunit 1)
- Rab27b (RAB27B, member RAS oncogene family)
- Rab27a (RAB27A, member RAS oncogene family)

Further genes annotated to more specific terms (10):
- Bloc1s3 (biogenesis of lysosomal organelles complex-1, subunit 3)
- Bloc1s4 (biogenesis of lysosomal organelles complex 1 subunit 4)
- Ccl5 (C-C motif chemokine ligand 5)
- Cxcr4 (C-X-C motif chemokine receptor 4)
- Etv6 (ETS variant transcription factor 6)
- Kxd1 (KxDL motif containing 1)
- Rab38 (RAB38, member RAS oncogene family)
- Rab38<ru>
- Rabggta (Rab geranylgeranyltransferase subunit alpha)
- Vps33a (VPS33A core subunit of CORVET and HOPS complexes)
